microRNA set: Ppp1r1c
Species: Mus musculus
Database: miEAA, miRTarBase mature

microRNAs (9):
mmu-miR-344b-3p, mmu-miR-466k, mmu-miR-466l-5p, mmu-miR-465c-5p, mmu-miR-466i-5p, mmu-miR-466d-5p, mmu-miR-465a-5p, mmu-miR-465b-5p, mmu-miR-1264-3p
